GO term: basement membrane
Species: Xenopus laevis
Database: Gene Ontology annotations
Description: A collagen-containing extracellular matrix consisting of a thin layer of dense material found in various animal tissues interposed between the cells and the adjacent connective tissue. It consists of the basal lamina plus an associated layer of reticulin fibers.
Identifier: GO:0005604
Parent terms: is a extracellular matrix
Child terms with annotated genes: solid phase of basement membrane (4)
Aspect: cellular component
Evidence codes: IEA electronic annotation; ISS sequence or structural similarity

Genes annotated directly (1):
- loxl2.L (lysyl oxidase like 2 L homeolog): located in, ISS; IEA

Genes annotated directly: located in, IEA (41):
- agrn.S (agrin S homeolog)
- anxa1.2.L (annexin A1 gene 2 L homeolog)
- anxa1.2.S (annexin A1 gene 2 S homeolog)
- anxa1.3.S (annexin A1 gene 3 S homeolog)
- anxa1.L (annexin A1 gene 1 L homeolog)
- anxa1.S (annexin A1 gene 1 S homeolog)
- anxa2.L (annexin A2 L homeolog)
- anxa2.S (annexin A2 S homeolog)
- col18a1.L (collagen type XVIII alpha 1 L homeolog)
- col18a1.S (collagen type XVIII alpha 1 S homeolog)
- col4a1.L (collagen, type IV, alpha 1 L homeolog)
- col4a2.L (collagen, type IV, alpha 2 L homeolog)
- col4a2.S (collagen, type IV, alpha 2 S homeolog)
- col4a5.L (collagen, type IV, alpha 5 L homeolog)
- col4a5.S (collagen, type IV, alpha 5 S homeolog)
- col4a6.L (collagen, type IV, alpha 6 L homeolog)
- col4a6.S (collagen, type IV, alpha 6 S homeolog)
- egfl6.S (EGF-like-domain, multiple 6 S homeolog)
- frem1.L (FRAS1 related extracellular matrix 1 L homeolog)
- hspg2.L (heparan sulfate proteoglycan 2 L homeolog)
- lama4.L (laminin subunit alpha 4 L homeolog)
- lama5.L (laminin subunit alpha 5 L homeolog)
- lamb1.L (laminin subunit beta 1 L homeolog)
- lamb1.S (laminin subunit beta 1 S homeolog)
- lamb2.L (laminin subunit beta 2 L homeolog)
- lamb2.S (laminin subunit beta 2 S homeolog)
- lamb4.L (laminin subunit beta 4 L homeolog)
- lamc1.L (laminin subunit gamma 1 L homeolog)
- lamc1.S (laminin subunit gamma 1 S homeolog)
- lamc2.L (laminin subunit gamma 2 L homeolog)
- loxl2.S (lysyl oxidase like 2 S homeolog)
- nid1.L (nidogen 1 L homeolog)
- nid1.S (nidogen 1 S homeolog)
- nid2.L (nidogen 2 L homeolog)
- nid2.S (nidogen 2 S homeolog)
- sparc.L (secreted protein, acidic, cysteine-rich (osteonectin) L homeolog)
- sparc.S (secreted protein, acidic, cysteine-rich (osteonectin) S homeolog)
- vwa1.L (von Willebrand factor A domain containing 1 L homeolog)
- vwa1.S (von Willebrand factor A domain containing 1 S homeolog)
- XB5969698.L (provisional ortholog of laminin subunit beta 4 L homeolog)
- XB5969698.S (provisional ortholog of laminin subunit beta 4 S homeolog)
